Organism: Homo sapiens
Source: Enrichr library Virus-Host PPI P-HIPSTer 2020
Set type: human proteins that interact, or are predicted to interact, with a virus or viral protein
Resource: http://phipster.org/

Genes (9):
- GRB2 (growth factor receptor bound protein 2)
- PCNA (proliferating cell nuclear antigen)
- SFN (stratifin)
- YWHAB (tyrosine 3-monooxygenase/tryptophan 5-monooxygenase activation protein beta)
- YWHAE (tyrosine 3-monooxygenase/tryptophan 5-monooxygenase activation protein epsilon)
- YWHAG (tyrosine 3-monooxygenase/tryptophan 5-monooxygenase activation protein gamma)
- YWHAH (tyrosine 3-monooxygenase/tryptophan 5-monooxygenase activation protein eta)
- YWHAQ (tyrosine 3-monooxygenase/tryptophan 5-monooxygenase activation protein theta)
- YWHAZ (tyrosine 3-monooxygenase/tryptophan 5-monooxygenase activation protein zeta)

Gene list: Human alphaherpesvirus 3 capsid maturation protease (gene: ORF33)
